# LASALOCID A SODIUM

Organism: Homo sapiens
Source: DGIdb

Targets (9):
- AR (androgen receptor): DTC
- ATXN2 (ataxin 2): DTC
- GLP1R (glucagon like peptide 1 receptor): DTC
- IDH1 (isocitrate dehydrogenase (NADP(+)) 1): DTC
- NFE2L2 (NFE2 like bZIP transcription factor 2): DTC
- PAX8 (paired box 8): DTC
- POLB (DNA polymerase beta): DTC
- SMAD3 (SMAD family member 3): DTC
- TSHR (thyroid stimulating hormone receptor): DTC
